Organism: Homo sapiens
Source: Rat Genome Database disease ontology annotations
Evidence codes: IAGP association of genotype and phenotype

Genes annotated directly (1):
- BAG3 (BAG cochaperone 3): IAGP from ClinVar; IAGP from OMIM

Disease: Charcot-Marie-Tooth disease axonal type 2JJ
A Charcot-Marie-Tooth disease type 2 that is characterized by adult onset of distal sensory impairment and distal muscle weakness and atrophy predominantly affecting the lower limbs and that has material basis in heterozygous mutation in the BAG3 gene on chromosome 10q26.
Identifier: DOID:0051043
Synonyms: Charcot-Marie-Tooth neuropathy, type 2JJ; CMT2JJ
Parent terms: is a Charcot-Marie-Tooth disease type 2; is a autosomal dominant disease
